Organism: Arabidopsis thaliana
Source: Plant Cistrome DAP-seq (O'Malley et al. 2016)
Assay: DAP-seq on native, methylated leaf genomic DNA
Peaks: 711
Target rule: peak summit from 1,000 bp upstream to 200 bp downstream of the gene start

Genes with a peak near their start (276):
AT2G35310, AT3G58320, SAMC2, AT2G16050, UPB1, MES8, PSAH2, TES, AT4G21920, BT2, AT1G48860, AT4G26920, RABA1d, MIR156a, AT2G11778, TPS8, AT5G63520, AT1G09794, Fes1C, VPS24.1, AT1G27050, CYP79A2, AT5G51580, AAE14, BPM4,
AT1G72640, AT5G24490, AT1G13460, AT3G19615, AT5G50310, AT4G16220, AT2G28426, AT1G06790, AT5G47900, ERF73, AT5G51680, AT1G04470, AT2G38690, AT5G53750, CASP5, AT3G15585, AT4G02210, CRLK1, PSB27, ECT6, AT4G33110, QSOX1, AT4G26288, AT5G27850, SDG20,
AT5G16460, AT2G40240, AT3G23080, XID, SDC, emb1513, AT3G42380, AT4G08395, AT5G65207, AT1G60913, AT1G26410, AT1G51130, AT1G52100, AT5G63250, cwINV4, AT5G02021, AT1G34070, LEA18, SCPL13, NADK3, AT2G33160, AT5G53940, AT2G03933, AT4G17250, SKIP1,
AT1G52820, ARL2, AT2G46670, AT4G18975, AT3G07070, AT2G31141, ACX5, AT1G49730, SIS, AT4G36790, MEE14, AT4G17940, AT2G30740, IAA29, AT4G09070, AT5G06370, AT5G39080, AT2G01920, PDF1.4, AT2G12900, AT3G53320, AT2G33051, AT2G15740, ERF1-3, M10,
AT5G19190, MPK17, AT2G16015, AT2G08986, SCPL27, MAPKKK6, PORA, SUC9, ECIP1, AT1G80910, AT5G65205, AT1G67470, AT1G05400, RLP27, SLY1, SESA5, PSBX, AT4G36808, ACS4, AT5G24480, ASD1, AT1G28100, AT1G62010, NAC046, HB30,
KT1, RHS12, TSC10B, AT1G72645, AT3G26720, ZF2, CIPK17, NSH3, CPK29, AT1G72060, AT4G26540, NFS1, AT1G52220, AT1G10580, AT1G10740, AT2G40110, COBL6, AT4G33120, PQL3, AT4G14240, AT1G24420, AT5G06165, AT3G25790, AT2G35680, AXR4,
AT2G22821, CKB2, MRU1, GBF1, MPK19, AT3G47800, PIL6, AT2G23970, GA20OX4, AT5G61590, AT2G47670, AT2G31150, PPT2, CLE13, AT1G04480, TBL12, G6PD1, AT2G32500, AT1G23390, AT4G14290, AT2G22790, ACX3, AT4G31510, QQS, AT1G68960,
PnsL1, sks8, CSY1, EMB2654, COPT4, AT1G05150, AT5G06380, AT2G24550, GUS1, AT5G35480, AT3G16120, PUB8, AT4G00238, PDE312, AT5G22080, EHD2, AT2G17723, STP2, AT3G50730, AT5G23130, ESL1, DIP2, AT3G24250, AT2G04190, ACHT4,
AT5G16470, AT3G45252, AT1G69572, GalAK, AT4G24204, BAT1, AT3G53330, AT5G54569, AT1G14185, AT1G63210, AT4G16444, TAF2, MEE27, AT3G12290, AT5G44080, AT5G44830, PLA-I{beta]2, AT5G36930, AT3G22210, PRK, LCR8, AT1G18485, TLP1, FTSH12, AT1G23150,
DIS2, SYP112, RAP2.2, AT3G59940, AT2G01023, PSAN, AT5G58720, TSD2, AT4G18440, AT5G19300, GT-1, HK2, bZIP1, MLP31, AT2G05510, AT1G30515, AT1G23149, MRD1, AT5G02160, AT2G07687, AT1G07700, AT5G52880, PSRP2, AT2G09838, AT5G44660,
CRK, AT5G63260, AT4G15390, AT5G37590, AT2G38870, AT5G49320, AT5G64460, AT5G24210, RBOHD, TPS12, AT1G36922, BUB3.1, UGT73D1, AT4G02220, LEA, LCR41, PCME, AT5G59080, AT5G49448, AT3G17570, AT4G01330, LHCB4.1, AT5G44065, AT3G52105, CSLA14,
SWEET8

Regulon: AT5G58900 binding targets
Family: MYBrelated
Product: Homeodomain-like transcriptional regulator
GEO sample: GSM1925523
